# alpha-(1->6)-fucosyltransferase activity

Organism: Danio rerio
Source: Gene Ontology annotations
Aspect: molecular function
Evidence codes: IBA biological aspect of ancestor; IMP mutant phenotype

Catalysis of the transfer of an L-fucosyl group from GDP-beta-L-fucose to an acceptor molecule to form an alpha-(1->6) linkage.

Genes annotated directly (2):
- fut8a (fucosyltransferase 8a (alpha (1,6) fucosyltransferase)): enables, IMP PMID:21069830
- fut8b (fucosyltransferase 8b (alpha (1,6) fucosyltransferase)): enables, IBA

Identifier: GO:0046921
Synonyms: alpha(1,6)-fucosyltransferase activity; alpha-(1,6)-fucosyltransferase activity; alpha-1,6-fucosyltransferase activity
Parent terms: is a fucosyltransferase activity
Child terms with annotated genes: glycoprotein 6-alpha-L-fucosyltransferase activity (2)
